ZBTB12 (zinc finger and BTB domain containing 12)
Homo sapiens, ChEA3 tissue library, circulatory

Content: genes co-expressed with the factor in samples of this tissue

Co-expressed genes (300):
PPP1R9B, SPPL2B, ANO8, DLG4, ZNF513, ZBTB45, BTBD2, NLGN2, MINK1, USP21, ZBTB22, TMEM94, TMEM129, MYPOP, WDR24, GNB3, ZNF575, ZNF219, INPPL1, ACAP3, RXRB, PSKH1, ZDHHC1, P3H3, MAPK7,
WBP1, WDTC1, HDAC10, NUCB1, MXD4, EVI5L, SGSM2, USP20, ABHD17A, DNAJC4, DGCR2, PLD3, ZNF358, MAP2K7, VPS9D1, FAM167B, IFFO1, TMEM240, TMEM259, ADAMTS13, TAB1, TMEM79, ZMIZ2, ZSWIM8, ZDHHC8,
MED25, SUFU, RNF208, ZNF865, PLXNB3, COMT, CLCN7, PIP5K1C, FAM234A, CAMTA2, DUSP8P5, KLHL22, LRFN3, DYRK1B, CPSF1, ZNF524, FAM171A2, PLCD3, FHIP2B, RFNG, RP13-128O4.3, CDH24, SLC33A2, CIC, FOXO6,
SGSH, RING1, SGSM3, MEGF8, ULK1, THRA, ZNF775, LZTS2, IL17RC, ZNF444, ZER1, NCKAP5L, ENGASE, PRKCSH, NAGLU, FAAP100, CLDN15, BBC3, RFX1, ZNF580, D2HGDH, MAN2B1, SAXO4, PCGF2, SCNN1D,
CEL, ABHD8, TRIOBP, CALHM2, CLEC4GP1, THAP8, GGA3, PPP1R37, AC129492.1, MMP25, TMEM150A, SIX5, MARK4, PTOV1, BAHD1, CACFD1, TCF15, EPN1, ARAP1, AP2A1, DVL2, LTBP3, RP11-5A19.5, SLC25A6, VILL,
TEPSIN, MST1, SLC9A3, MED15, SPHK2, CC2D1A, NEURL4, SAMD14, SH2B1, CCDC61, IRF2BP1, PCED1A, NME3, SLC38A10, GPR162, MPND, KCND1, TRMT2A, FIGNL2, RP11-887P2.3, NEK6, CSNK1D, GJD3, ZNF76, TRPV4,
CTC-281F24.5, CASKIN2, TOLLIP, MLLT1, TBKBP1, CMTM1, NHLRC1, ZNF428, ANAPC2, FBXL9P, MED16, RAI1, ZNF768, TUBG2, ZNF771, SEMA4G, MAP3K10, ZBTB7B, TRIM62, TGFB1, FIZ1, MATCAP1, TNFSF12, EHD2, EEF2,
TMEM121, CHAD, HDAC7, PACS2, WFS1, EHMT2, PCNX3, LRP5, GAA, UPF1, PIGZ, RP11-949J7.8, ZFTRAF1, DVL3, CHST14, NHSL3, ABCD1, WDR6, BCORL1, JMJD7, SPATA20, OPRL1, RP11-274B21.3, SH3GL1, MIB2,
ATAT1, CNOT12, PNPLA6, ACBD4, HSD17B1P1, PHC1P1, CTXN1, WIZ, NISCH, TTC36, GNRHR2P1, DNAJC30, MEN1, TMEM256-PLSCR3, TMCC2, ACSF2, AC005943.2, PPP1R3F, HSD17B8, IDUA, THTPA, ZFP41, ADAMTS7, ZNF687, CLSTN1,
NACAD, SCAF1, FBF1, TRIM3, MBOAT7, TBC1D17, FKBP8, HCG4P3, BAHCC1, PCSK4, DXO, PRR12, FBXO10, XRCC1, MTA1, CARM1, AC004754.3, RAB11FIP3, LRRC75B, ATP13A1, SPATC1L, SSR4P1, CBARP, C16orf86, RP4-800G7.2,
ZNF579, TULP2, ATN1, PGAP3, LZTR1, RAB11B, ENTREP3, GRN, SDF4, P3H4, CERS1, ATF6B, RP11-603B24.2, PHLDA3, FASTK, ZNF653, FZR1, CDK5RAP3, TSC2, SLC26A11, RAB24, FSCN1, FOXO3B, CCDC106, CCDC85B,
RNF123, DTX2P1, KAT2A, MVB12A, SCRN2, PWWP2B, IFT140, NPDC1, NDOR1, GNA11, OSBPL5, SYMPK, CRTC1, B3GALT6, MAPK3, HSD17B1, BBS1, TSPAN9, TRIM74, ALOX12, NAT14, TYK2, KIAA2013, SUMO2P17, PIDD1
